Organism: Homo sapiens
Source: Enrichr library Rummagene kinases
Set type: gene sets mined from supplementary tables of open-access papers
Resource: https://rummagene.com/

Genes (81):
- CAVIN3 (caveolae associated protein 3)
- CCNQ (cyclin Q)
- EPO (erythropoietin)
- ERBB2 (erb-b2 receptor tyrosine kinase 2)
- ERBB4 (erb-b2 receptor tyrosine kinase 4)
- ERCC6 (ERCC excision repair 6, chromatin remodeling factor)
- ERN1 (endoplasmic reticulum to nucleus signaling 1)
- ERN2 (endoplasmic reticulum to nucleus signaling 2)
- ERP29 (endoplasmic reticulum protein 29)
- EZH2 (enhancer of zeste 2 polycomb repressive complex 2 subunit)
- F2R (coagulation factor II thrombin receptor)
- F2RL1 (F2R like trypsin receptor 1)
- FBXW7 (F-box and WD repeat domain containing 7)
- FCER1A (Fc epsilon receptor Ia)
- FFAR4 (free fatty acid receptor 4)
- FGA (fibrinogen alpha chain)
- FGB (fibrinogen beta chain)
- FGD2 (FYVE, RhoGEF and PH domain containing 2)
- FGF1 (fibroblast growth factor 1)
- FGF10 (fibroblast growth factor 10)
- FGF18 (fibroblast growth factor 18)
- FGF19 (fibroblast growth factor 19)
- FGF2 (fibroblast growth factor 2)
- FGF20 (fibroblast growth factor 20)
- FGF21 (fibroblast growth factor 21)
- FGF23 (fibroblast growth factor 23)
- FGF4 (fibroblast growth factor 4)
- FGF8 (fibroblast growth factor 8)
- FGF9 (fibroblast growth factor 9)
- FGFR1 (fibroblast growth factor receptor 1)
- FGFR2 (fibroblast growth factor receptor 2)
- FGFR3 (fibroblast growth factor receptor 3)
- FGFR4 (fibroblast growth factor receptor 4)
- FGG (fibrinogen gamma chain)
- FLT1 (fms related receptor tyrosine kinase 1)
- FLT3 (fms related receptor tyrosine kinase 3)
- FLT4 (fms related receptor tyrosine kinase 4)
- FPR1 (formyl peptide receptor 1)
- FRS2 (fibroblast growth factor receptor substrate 2)
- FSHR (follicle stimulating hormone receptor)
- FZD10 (frizzled class receptor 10)
- FZD4 (frizzled class receptor 4)
- FZD5 (frizzled class receptor 5)
- FZD7 (frizzled class receptor 7)
- MAP3K13 (mitogen-activated protein kinase kinase kinase 13)
- MAP3K3 (mitogen-activated protein kinase kinase kinase 3)
- MAP3K8 (mitogen-activated protein kinase kinase kinase 8)
- MAPK1 (mitogen-activated protein kinase 1)
- MAPK8IP3 (mitogen-activated protein kinase 8 interacting protein 3)
- MIF (macrophage migration inhibitory factor)
- MUL1 (mitochondrial E3 ubiquitin protein ligase 1)
- NOD1 (nucleotide binding oligomerization domain containing 1)
- NPTN (neuroplastin)
- NTF3 (neurotrophin 3)
- OSM (oncostatin M)
- PDE5A (phosphodiesterase 5A)
- PDGFC (platelet derived growth factor C)
- PHB1 (prohibitin 1)
- PLA2G5 (phospholipase A2 group V)
- PROK2 (prokineticin 2)
- PTPN11 (protein tyrosine phosphatase non-receptor type 11)
- RAPGEF2 (Rap guanine nucleotide exchange factor 2)
- RIT2 (Ras like without CAAX 2)
- S100A7 (S100 calcium binding protein A7)
- S100A7A (S100 calcium binding protein A7A)
- S100A7P3 (S100 calcium binding protein A7 pseudogene 3)
- SASH1 (SAM and SH3 domain containing 1)
- SHC1 (SHC adaptor protein 1)
- SOX2 (SRY-box transcription factor 2)
- STK3 (serine/threonine kinase 3)
- TAOK1 (TAO kinase 1)
- TENM1 (teneurin transmembrane protein 1)
- THBS1 (thrombospondin 1)
- TLR4 (toll like receptor 4)
- TNF (tumor necrosis factor)
- TP73 (tumor protein p73)
- TREM2 (triggering receptor expressed on myeloid cells 2)
- UBE2N (ubiquitin conjugating enzyme E2 N)
- UBE2NL (ubiquitin conjugating enzyme E2 N like (gene/pseudogene))
- WNT5A (Wnt family member 5A)
- XDH (xanthine dehydrogenase)

Set: PMC5746140-oncotarget-08-108249-s002.docx-0-EPHA8 EPHA8
Study: PMC5746140
